histidine transport
Arabidopsis thaliana, Gene Ontology annotations

The directed movement of histidine, 2-amino-3-(1H-imidazol-4-yl)propanoic acid, into, out of or within a cell, or between cells, by means of some agent such as a transporter or pore.

Identifier: GO:0015817
Parent terms: is a basic amino acid transport
Aspect: biological process
Evidence codes: IMP mutant phenotype

Genes annotated directly (1):
- CAT4 (cationic amino acid transporter 4): involved in, IMP PMID:27872244
